microRNA set: COA1
Species: Homo sapiens
Database: miEAA, NPInter mature

microRNAs (7):
- hsa-miR-1251-5p
- hsa-miR-335-3p
- hsa-miR-382-5p
- hsa-miR-423-5p
- hsa-miR-488-3p
- hsa-miR-491-3p
- hsa-miR-744-3p
